phosphoribosylaminoimidazolecarboxamide formyltransferase activity
Candidozyma auris, Gene Ontology annotations

Catalysis of the reaction: 10-formyltetrahydrofolate + 5'-phosphoribosyl-5-amino-4-imidazolecarboxamide = tetrahydrofolate + 5'-phosphoribosyl-5-formamido-4-imidazolecarboxamide.

Identifier: GO:0004643
Parent terms: is a hydroxymethyl-, formyl- and related transferase activity
Aspect: molecular function
Evidence codes: IEA electronic annotation

Genes annotated directly (1):
- CJI97_002511: enables, IEA
